# lipoprotein catabolic process

Organism: Homo sapiens
Source: Gene Ontology annotations
Aspect: biological process
Evidence codes: IBA biological aspect of ancestor; IDA direct assay

The chemical reactions and pathways resulting in the breakdown of any conjugated, water-soluble protein in which the covalently attached nonprotein group consists of a lipid or lipids.

Genes annotated directly (2):
- CTSD (cathepsin D): involved in, IDA PMID:16997486
- APOC2 (apolipoprotein C2): involved in, IBA

Further genes annotated to more specific terms (7):
- ABHD10 (abhydrolase domain containing 10, depalmitoylase)
- ABHD17A (abhydrolase domain containing 17A, depalmitoylase)
- ABHD17B (abhydrolase domain containing 17B, depalmitoylase)
- ABHD17C (abhydrolase domain containing 17C, depalmitoylase)
- LYPLA1 (lysophospholipase 1)
- NOTUM (notum, palmitoleoyl-protein carboxylesterase)
- PPT1 (palmitoyl-protein thioesterase 1)

Identifier: GO:0042159
Synonyms: lipoprotein breakdown; lipoprotein catabolism; lipoprotein degradation
Parent terms: is a protein catabolic process; is a lipoprotein metabolic process
Child terms with annotated genes: protein depalmitoylation (6); protein depalmitoleylation (1)
